chromosome
Pseudomonas aeruginosa PAO1, Gene Ontology annotations

A structure composed of a very long molecule of DNA and associated proteins (e.g. histones) that carries hereditary information.

Identifier: GO:0005694
Parent terms: is a intracellular membraneless organelle
Child terms with annotated genes: replication fork (10)
Aspect: cellular component
Evidence codes: IBA biological aspect of ancestor; IEA electronic annotation

Genes annotated directly (2):
- recQ (ATP-dependent DNA helicase RecQ): is active in, IBA
- spoOJ (chromosome partitioning protein): is active in, IBA

Genes annotated directly: located in, IEA (7):
parC, topA, himD, parE, gyrA, gyrB, PA1527

Further genes annotated to more specific terms (9):
- PA0962 (DNA-binding stress protein)
- PA3940 (DNA binding protein)
- dnaB (replicative DNA helicase)
- PA4634 (hypothetical protein)
- PA4425 (phosphoheptose isomerase)
- hupB (DNA-binding protein HU)
- priA (primosome assembly protein PriA)
- PA5348 (DNA-binding protein)
- dnaG (DNA primase)
